Organism: Homo sapiens
Source: Enrichr library Rare Diseases AutoRIF Gene Lists
Set type: genes associated with a disease
Resource: https://amp.pharm.mssm.edu/geneshot/

Genes (37):
DBP, PARD3, POLE, SIX2, GREB1L, RHD, GAL, PRKCZ, SLIT3, MCC, RET, PAX2, MNX1, PKD2, ACTB, GREB1, OSR1, CTNNB1, STAR, HSPA4L, EYA1, EGFR, HNF1B, ITGA8, RYR1,
SETBP1, WNT5A, GATA3, SIX5, GLI3, MAL, HIVEP2, PTS, GAN, TUBB, GDNF, HOXB1

Set: Urogenital adysplasia
